MOCETINOSTAT
Homo sapiens, Probes & Drugs

Targets (9):
- HDAC6 (histone deacetylase 6): biochemical pActivity 5.0; cellular pActivity 5.0
- CYP3A4 (cytochrome P450 family 3 subfamily A member 4): biochemical pActivity 6.24
- HDAC8 (histone deacetylase 8): biochemical pActivity 4.46
- NCOR2 (nuclear receptor corepressor 2): biochemical pActivity 7.35
- HDAC11 (histone deacetylase 11): biochemical pActivity 6.23; cellular pActivity 6.22
- HDAC1 (histone deacetylase 1): inhibitor; biochemical pActivity 8.05; cellular pActivity 6.7; drug target
- NCOR1 (nuclear receptor corepressor 1): biochemical pActivity 7.66
- HDAC2 (histone deacetylase 2): inhibitor; biochemical pActivity 7.47; cellular pActivity 6.64
- HDAC3 (histone deacetylase 3): inhibitor; biochemical pActivity 6.58; cellular pActivity 6.0
